Organism: Homo sapiens
Source: Gene Ontology annotations
Aspect: molecular function
Evidence codes: EXP inferred from experiment; IEA electronic annotation; ISS sequence or structural similarity

Genes annotated directly (1):
- HSD3B7 (hydroxy-delta-5-steroid dehydrogenase, 3 beta- and steroid delta-isomerase 7): enables, EXP PMID:11067870; IEA; ISS

GO term: cholest-5-ene-3-beta,7-alpha-diol 3-beta-dehydrogenase activity
Catalysis of the reaction: NAD+ + 7-alpha-hydroxycholesterol = NADH + H+ + 7-alpha-hydroxycholest-4-en-3-one.
Identifier: GO:0047016
Parent terms: is a oxidoreductase activity, acting on the CH-OH group of donors, NAD or NADP as acceptor
